Organism: Homo sapiens
Source: CellMarker 2.0
Tissue: Synovium
Condition: normal

Marker genes (1):
- VWF (von Willebrand factor): experiment (PMID 32499639)

Cell type: Endothelial cell, Synovium
Cell Ontology: CL:0000115
Papers: Notch signalling drives synovial fibroblast identity and arthritis pathology. Nature 2020 (PMID 32499639)
